GO term: inosine salvage
Species: Candida albicans SC5314
Database: Gene Ontology annotations
Description: Any process that generates inosine, hypoxanthine riboside, from derivatives of it without de novo synthesis.
Identifier: GO:0006190
Parent terms: is a purine ribonucleoside salvage; is a inosine biosynthetic process
Aspect: biological process
Evidence codes: IBA biological aspect of ancestor

Genes annotated directly (1):
- ISN1 (IMP 5'-nucleotidase): involved in, IBA
